Organism: Drosophila melanogaster
Source: FlyBase phenotype annotations (phenotypic class, or the anatomical structure affected)

Genes whose perturbation gives this phenotype (1):
- Poxn (Pox neuro): Poxn<70> PMID:11277402

Phenotype: mesothoracic lateral Kolbchen lbd
Any Kolbchen (FBbt:00005199) that is part of some larval mesothoracic lateral sensory cluster (FBbt:00007303).
Identifier: FBbt:00002753
Synonyms: ldb; lk; mesothoracic lateral Kolbchen lateral black dot; sh B; T2 lateral black dot; T2 lbd
Parent terms: is a larval mesothoracic sensillum; is a lateral Kolbchen lbd; part of larval mesothoracic lateral sensory cluster
